Set: GOBP_REGULATION_OF_STEM_CELL_POPULATION_MAINTENANCE
Species: Homo sapiens
Database: MSigDB 2026.2.Hs, GO biological process
Description: regulation of stem cell population maintenance
Exact source: GO:2000036

Members (70):
- ACTB (actin beta)
- ACTL6A (actin like 6A)
- ACTL6B (actin like 6B)
- ARID1A (AT-rich interaction domain 1A)
- ARID4A (AT-rich interaction domain 4A)
- ARID4B (AT-rich interaction domain 4B)
- BCL7A (BAF chromatin remodeling complex subunit BCL7A)
- BCL7B (BAF chromatin remodeling complex subunit BCL7B)
- BCL7C (BAF chromatin remodeling complex subunit BCL7C)
- BCLAF3 (BCLAF1 and THRAP3 family member 3)
- BICRA (BRD4 interacting chromatin remodeling complex associated protein)
- BICRAL (BICRA like chromatin remodeling complex associated protein)
- BRD9 (bromodomain containing 9)
- BRMS1 (BRMS1 transcriptional repressor and anoikis regulator)
- BRMS1L (BRMS1 like transcriptional repressor)
- CNOT1 (CCR4-NOT transcription complex subunit 1)
- CNOT2 (CCR4-NOT transcription complex subunit 2)
- CNOT3 (CCR4-NOT transcription complex subunit 3)
- CUL4A (cullin 4A)
- CUL4B (cullin 4B)
- DCAF5 (DDB1 and CUL4 associated factor 5)
- DDB1 (damage specific DNA binding protein 1)
- DPF2 (double PHD fingers 2)
- DSG2 (desmoglein 2)
- ELAVL1 (ELAV like RNA binding protein 1)
- ESRRB (estrogen related receptor beta)
- HDAC1 (histone deacetylase 1)
- HDAC2 (histone deacetylase 2)
- HMGA2 (high mobility group AT-hook 2)
- ING1 (inhibitor of growth family member 1)
- ING2 (inhibitor of growth family member 2)
- KAT2A (lysine acetyltransferase 2A)
- LBH (LBH regulator of Wnt signaling pathway)
- LNCPRESS1 (lncRNA p53 regulated and ESC associated 1)
- LOXL2 (lysyl oxidase like 2)
- MIR145 (microRNA 145)
- MYC (MYC proto-oncogene, bHLH transcription factor)
- NCOA3 (nuclear receptor coactivator 3)
- NODAL (nodal growth differentiation factor)
- OGT (O-linked N-acetylglucosamine (GlcNAc) transferase)
- PHF10 (PHD finger protein 10)
- PRDM14 (PR/SET domain 14)
- PTN (pleiotrophin)
- RBBP4 (RB binding protein 4, chromatin remodeling factor)
- RBBP7 (RB binding protein 7, chromatin remodeling factor)
- RBX1 (ring-box 1)
- REST (RE1 silencing transcription factor)
- SAP130 (Sin3A associated protein 130)
- SAP30 (Sin3A associated protein 30)
- SAP30L (SAP30 like)
- SIN3A (SIN3 transcription regulator family member A)
- SINHCAF (SIN3-HDAC complex associated factor)
- SIRT6 (sirtuin 6)
- SMARCA2 (SWI/SNF related BAF chromatin remodeling complex subunit ATPase 2)
- SMARCA4 (SWI/SNF related BAF chromatin remodeling complex subunit ATPase 4)
- SMARCB1 (SWI/SNF related BAF chromatin remodeling complex subunit B1)
- SMARCC1 (SWI/SNF related BAF chromatin remodeling complex subunit C1)
- SMARCD1 (SWI/SNF related BAF chromatin remodeling complex subunit D1)
- SMARCE1 (SWI/SNF related BAF chromatin remodeling complex subunit E1)
- SS18 (SS18 subunit of BAF chromatin remodeling complex)
- SUDS3 (SIN3A corepressor complex component SDS3)
- TAF5L (TATA-box binding protein associated factor 5 like)
- TAF6L (TATA-box binding protein associated factor 6 like)
- TET1 (tet methylcytosine dioxygenase 1)
- TP63 (tumor protein p63)
- WDR43 (WD repeat domain 43)
- WNT9B (Wnt family member 9B)
- ZC3H13 (zinc finger CCCH-type containing 13)
- ZNF322 (zinc finger protein 322)
- ZNF706 (zinc finger protein 706)
